Gene list: PMC9942993-pone.0281645.s002.xlsx-AR As All As maintained-ENSEMBL AR
Species: Homo sapiens
Database: Enrichr library Rummagene transcription factors
Study: PMC9942993
Set type: gene sets mined from supplementary tables of open-access papers
Resource: https://rummagene.com/

Genes (206):
ABTB1, ACP4, ACSL3, ACSM1, ADCY2, ADGRF1, ADGRF5, ADGRG6, ADTRP, AFF3, AKR1C1, AKR1C2, AKR1C3, AKR1C4, ALB, ALDH1A3, ALX4, AMACR, AMIGO2, APELA, ASZ1, ATOH1, ATP2B4, BASP1, BBC3,
BEAN1, BLNK, BMP2, C1QTNF6, CA11, CA8, CALCOCO1, CAMK2N1, CCDC28A, CCDC83, CCNG2, CDC14A, CDH10, CDH17, CDK6, COL14A1, COL16A1, COL17A1, CPA6, CPED1, CTTNBP2, CYBRD1, DACH1, DISP2, EAF2,
EFNB3, ELF5, ELMO1, EMID1, EMP1, ERG, ERP27, EVX1, FCGRT, FKBP5, FN1, FOLH1, FOLH1B, FREM2, GCOM1, GNB4, GNG2, GP2, GPR85, GPX3, GRAMD1C, GSN, HERC3, HS3ST3B1, HSD17B14,
HTRA1, IGFBP3, IHH, INHBA, ITM2A, KLHL24, LAMA1, LAMC2, LASP1, LDLRAD1, LIFR, LMNTD1, LRRC4, LRRN1, LTBP1, LTF, LUM, LYPD6B, MAF, MAN1A1, MBOAT2, MCAM, MDGA1, MED12L, MET,
MMP10, MXI1, MYH13, MYO1E, MYZAP, N4BP2L1, NCAPD3, NEURL1, NEURL3, NIPSNAP3A, NIPSNAP3B, NNMT, NPR1, NR4A2, NSG1, NTN4, OPRK1, OPTN, ORM1, ORM2, PARP8, PDLIM3, PDZRN4, PFKFB2, PGC,
PIK3IP1, PKIB, PLA2G2A, PLA2G4D, PLA2G4E, PLEKHS1, POLR2M, POU2F3, PPFIA2, PPP1R1A, PTPRM, RAI2, RASSF10, RBM24, RCAN2, REEP2, RELB, RFPL1, RFPL2, RFPL3, RFPL4A, RFPL4AL1, RGL3, ROS1, RTN1,
SALL2, SATB1, SCUBE2, SDK1, SERPINI1, SESN1, SHH, SI, SLC15A2, SLC16A6, SLC26A2, SLC2A14, SLC2A3, SLC2A5, SLC3A1, SLC45A2, SLC4A10, SLC4A4, SLC5A1, SLC5A4, SLCO2A1, SNAI2, SNX22, SOBP, SPTLC3,
ST7, STARD4, STEAP4, STING1, STK32A, SYTL2, SYTL5, TDRD6, TESPA1, TLCD5, TMEM59L, TMPRSS2, TMPRSS4, TNFSF15, TPM2, TRIB1, TRIB2, TSPAN12, TTBK1, TUBA1A, TUBA3C, TUBA3D, VPS26B, VPS37D, WNK4,
WNT10B, WNT2, WWTR1, YPEL3, ZBP1, ZYG11A
